GO term: isocitrate metabolic process
Species: Candida albicans SC5314
Database: Gene Ontology annotations
Description: The chemical reactions and pathways involving isocitrate, the anion of isocitric acid, 1-hydroxy-1,2,3-propanetricarboxylic acid. Isocitrate is an important intermediate in the TCA cycle and the glycoxylate cycle.
Identifier: GO:0006102
Synonyms: isocitrate metabolism
Parent terms: is a tricarboxylic acid metabolic process; is a secondary alcohol metabolic process
Aspect: biological process
Evidence codes: IBA biological aspect of ancestor; IEA electronic annotation

Genes annotated directly (4):
- IDH2 (isocitrate dehydrogenase (NAD(+))): involved in, IBA
- IDP1 (isocitrate dehydrogenase (NADP(+))): acts upstream of or within, IEA | involved in, IBA
- IDP2 (isocitrate dehydrogenase (NADP(+))): involved in, IBA
- IDH1 (isocitrate dehydrogenase (NAD(+))): involved in, IBA
